Organism: Rattus norvegicus
Source: miEAA, GO Annotations indirect mature

microRNAs (3):
rno-miR-145-5p rno-miR-221-3p rno-miR-222-3p

microRNA set: autophagic cell death (GO:0048102)
